biotin transport (GO:0015878)
Mus musculus, miEAA, GO Annotations indirect mature

microRNAs (8):
- mmu-miR-665-3p
- mmu-miR-804
- mmu-miR-3089-5p
- mmu-miR-223-3p
- mmu-miR-15a-5p
- mmu-miR-1195
- mmu-miR-3082-5p
- mmu-miR-706
